# cell-cell adhesion

Organism: Saccharomyces cerevisiae S288C
Source: Gene Ontology annotations
Aspect: biological process
Evidence codes: IMP mutant phenotype

The attachment of one cell to another cell via adhesion molecules.

Genes annotated directly (2):
- SFG1 (Sfg1p): acts upstream of or within, IMP PMID:32665277
- FLO11 (Flo11p): involved in, IMP PMID:19160455; IMP PMID:21875945

Further genes annotated to more specific terms (9):
AGA1, AGA2, CCW12, FLO1, FLO10, FLO5, FLO9, SAG1, YHR213W

Identifier: GO:0098609
Parent terms: is a cell adhesion
Child terms with annotated genes: homotypic cell-cell adhesion (1); adhesion between unicellular organisms (6); cell-cell adhesion in response to extracellular stimulus (4)
